# HMGB1

Organism: Homo sapiens
Source: miEAA, NPInter mature

microRNAs (85):
hsa-miR-100-5p hsa-miR-106a-3p hsa-miR-1256 hsa-miR-126-3p hsa-miR-1284 hsa-miR-129-2-3p hsa-miR-129-5p hsa-miR-136-3p hsa-miR-142-3p hsa-miR-148a-3p hsa-miR-153-3p hsa-miR-1537-3p hsa-miR-16-1-3p hsa-miR-181c-3p hsa-miR-1911-3p hsa-miR-1914-3p hsa-miR-192-3p hsa-miR-20a-3p hsa-miR-210-3p hsa-miR-2113 hsa-miR-2116-3p hsa-miR-218-1-3p hsa-miR-221-3p hsa-miR-2276-3p hsa-miR-2355-5p
hsa-miR-25-3p hsa-miR-26b-3p hsa-miR-28-3p hsa-miR-3130-3p hsa-miR-3174 hsa-miR-320e hsa-miR-325 hsa-miR-328-3p hsa-miR-340-3p hsa-miR-34c-3p hsa-miR-367-3p hsa-miR-370-3p hsa-miR-374a-3p hsa-miR-377-3p hsa-miR-410-3p hsa-miR-4268 hsa-miR-4327 hsa-miR-4330 hsa-miR-449a hsa-miR-488-3p hsa-miR-490-3p hsa-miR-496 hsa-miR-512-3p hsa-miR-513a-3p hsa-miR-518a-3p
hsa-miR-527 hsa-miR-532-3p hsa-miR-544a hsa-miR-548a-5p hsa-miR-548b-3p hsa-miR-548c-3p hsa-miR-548d-3p hsa-miR-548g-3p hsa-miR-548h-5p hsa-miR-548i hsa-miR-548j-5p hsa-miR-548w hsa-miR-548x-3p hsa-miR-549a-3p hsa-miR-558 hsa-miR-559 hsa-miR-561-3p hsa-miR-577 hsa-miR-579-3p hsa-miR-587 hsa-miR-589-3p hsa-miR-590-3p hsa-miR-606 hsa-miR-607 hsa-miR-628-3p
hsa-miR-633 hsa-miR-649 hsa-miR-652-3p hsa-miR-665 hsa-miR-708-3p hsa-miR-877-3p hsa-miR-890 hsa-miR-92a-1-5p hsa-miR-935 hsa-miR-944
